Organism: Mus musculus
Source: Rat Genome Database disease ontology annotations
Evidence codes: IAGP association of genotype and phenotype

Genes annotated directly (2):
- Cntn2 (contactin 2): IAGP from MouseDO
- Zeb2 (zinc finger E-box binding homeobox 2): IAGP from MouseDO

Disease: T-cell adult acute lymphocytic leukemia
An adult acute lymphocytic leukemia occurring in adults and that has material basis in T cells.
Identifier: DOID:5602
Synonyms: acute adult T-cell leukemia-lymphoma; adult precursor T lymphoblastic leukemia
Parent terms: is a T-cell acute lymphoblastic leukemia; is a adult acute lymphocytic leukemia
